Organism: Homo sapiens
Source: Enrichr library Rummagene kinases
Set type: gene sets mined from supplementary tables of open-access papers
Resource: https://rummagene.com/

Genes (15):
- CSF1R (colony stimulating factor 1 receptor)
- EGFR (epidermal growth factor receptor)
- RACK1 (receptor for activated C kinase 1)
- CDKN2A (cyclin dependent kinase inhibitor 2A)
- GRB7 (growth factor receptor bound protein 7)
- FGFR3 (fibroblast growth factor receptor 3)
- FPGT (fucose-1-phosphate guanylyltransferase)
- CSMD3 (CUB and Sushi multiple domains 3)
- ARID1A (AT-rich interaction domain 1A)
- CD274 (CD274 molecule)
- FGFR1 (fibroblast growth factor receptor 1)
- FGFR4 (fibroblast growth factor receptor 4)
- FLT4 (fms related receptor tyrosine kinase 4)
- CUL3 (cullin 3)
- BAP1 (BRCA1 associated deubiquitinase 1)

Gene list: PMC6361573-CAS-110-617-s002.docx-0-AKT2 AKT2
Study: PMC6361573
